Organism: Mus musculus
Source: RegNetwork

Targets (447):
2310061I04Rik 4921509C19Rik 6430548M08Rik Aak1 Abcc1 Acrbp Actr1a Adamts6 Adgrg2 Adgrl1 Ager Ahcyl2 AI118078 Alpk3 Als2cl Ank1 Ankef1 Ankfy1 Ankrd11 Apeh Apol8 Arhgap36 Arid5b Arih1 Arpp21
Atf6 Atp2b2 Atp8b2 Atxn1 Atxn7l3 AU021034 Aup1 AW146020 Azin2 Batf3 Bbc3 BC017158 Bcam Bcl11b Bcl2l1 Bcl2l2 Bcl3 Bclaf1 Bmerb1 Bmf Brpf1 Brpf3 Bsdc1 Btbd3 Cacna1e
Cadm4 Camk1d Cand1 Capn12 Ccdc136 Ccdc163 Ccdc93 Cd163 Cd247 Cd40 Cd72 Cdh22 Cdh3 Cdh8 Cds2 Cebpa Celf2 Cenpb Cep85 Cercam Cherp Chkb Chl1 Chrm1 Chst2
Cic Cimip3 Clcn4 Clmn Clptm1 Cnbp Cops7a Cops7b Copz2 Coro2b Cox14 Cplx2 Csnk1g1 Csnk1g3 Ctcf Ctdnep1 Cyb5rl Cytl1 D430041D05Rik D730002M21Rik Dag1 Dagla Dennd5b Derl3 Dgka
Disp3 Dlc1 Dlg3 Dlgap4 Dmrtc1c1 Dnajb1 Dnajb11 Dok1 Dolpp1 Dpf1 Dusp9 Dyrk1b Edc4 Efna3 Efr3a Eftud2 Egln2 Ehmt2 Elfn2 Elk1 Elmo2 Eml2 Entpd5 Epb41l1 Epha8
Ephb3 Erg28 Eri3 Esrra Ets1 Etv6 Eva1c Faf2 Faim2 Fam163a Fam168a Fam53c Fat3 Fbxl14 Fbxl16 Fbxl20 Fgd3 Fgf18 Flt1 Fndc3a Fndc7 Fpgs Fxyd7 Fyn Fzd5
Gas2l1 Gdnf Gga3 Ggt7 Gip Gjd2 Gli2 Glod5 Gm9949 Gmeb1 Gmppb Gnao1 Gpd1 Gpi1 Gpr153 Gprc5b Gprc5d Gpsm3 Gpx2 Gsg1l H6pd Hdhd5 Hip1 Hmbox1 Hnf4a
Hnrnpa1 Hnrnpa2b1 Hoxaas3 Hrk Hspb2 Hspg2 Htr2c Hycc2 Ighmbp2 Il12rb1 Ilk Ing4 Ints3 Ip6k2 Iqsec2 Iqsec3 Itga5 Itga9 Itgax Itsn1 Ivl Kat6a Kazn Kcnc1 Kcnc3
Kcnc4 Kcnd3 Kcnk3 Kcnk5 Kcp Kif19a Kif9 Klf15 Klhdc2 Klhdc8b Klhl14 Klhl18 Klra2 Kng1 Krt84 Larp1 Lax1 Ldb3 Lim2 Lmbr1l Lmna Lrrc20 Lrrc28 Lrrtm1 Lsm3
Lyl1 Lypd3 Macf1 Magix Man2b2 Mapk1 Mapk8 Mark2 Mecp2 Megf11 Metap1 Mfhas1 Mga Mief2 Mier3 Miip Mmp24 Mtfp1 Mybpc3 Myo1c Myo9a Nacc2 Nat6 Nav2 Nav3
Ncdn Nckipsd Ndor1 Ndst1 Nectin4 Nfe2l1 Ngfr Nkx2-9 Nlk Nol4l Nos1 Npas3 Nptx2 Nr6a1 Nras Nrp1 Ntn1 Olfml1 Otub1 Pacc1 Palm Pappa Parva Pax8 Pcif1
Pcnx1 Pcyox1l Pcyt1a Pde1b Pde6h Pdgfb Pdzd2 Peli2 Pex5 Phb2 Phf21a Phf23 Phlpp2 Pi4k2a Pip4k2c Pitpnm3 Pkia Pkp1 Plch1 Pld3 Plekha6 Plk3 Plxna2 Plxnb1 Podnl1
Pofut1 Ppp1r3f Ppp2r5d Ppp2r5e Ppp3cb Ppp4r1 Ppt2 Prdm16 Prickle2 Prkaca Prkcb Prx Psmb11 Ptafr Ptbp1 Ptgir Ptpn14 Pxn Rad54l2 Ralgapa1 Ralgapa2 Ralgps2 Rap2a Rarg Rasgrp2
Rasl10b Rassf1 Rcan2 Rfx1 Rgp1 Rgs3 Rhoa Rhot1 Rhox2e Rps6ka1 Rsrp1 Rtcb Rtl6 Runx3 Scarf1 Scgb3a2 Sdc3 Sec14l1 Sec31b Selenoi Sema3g Setd7 Sgms1 Sh2b3 Shisa7
Shisal1 Skor1 Slc12a4 Slc16a11 Slc19a2 Slc22a17 Slc27a4 Slc38a3 Slc5a3 Slc6a20a Slc8a2 Slco3a1 Smo Snx11 Snx30 Soat2 Socs2 Sox12 Spats2l Spg7 Spink4 Spmip6 Spred3 Srp68 Srpra
Sstr3 St3gal3 St8sia1 St8sia2 Stat3 Stk36 Stmn4 Sys1 Tacc1 Tafa3 Tbc1d1 Tbc1d17 Tbl1xr1 Tbx15 Tcap Tcf4 Tet3 Tgfa Tgfbr1 Thap12 Thbs3 Ticam1 Tln1 Tlx1 Tmco5b
Tmem127 Tmem184a Tmem229b Tmem54 Tmem63b Tmtc2 Tnc Tnfrsf11a Tnk2 Tnrc6b Tor2a Trabd2b Trim11 Trim25 Tsku Tspan14 Tspan18 Ttbk2 Ttll10 Ube2o Ubiad1 Ubxn10 Unc5a Vac14 Vamp2
Vamp8 Vav1 Vldlr Vps11 Vps37d Vps39 Whrn Wnt9b Xpnpep3 Ybx2 Zbtb4 Zbtb7b Zbtb7c Zer1 Zfp219 Zfp362 Zfp655 Zfp704 Zfp747 Zfp827 Zmat3 Zswim5

Regulator: mmu-miR-326-3p
